Silurus meridionalis: curated Gene Ontology annotations
Source: UniProt-GOA
Evidence codes: ISS sequence or structural similarity

cytoplasm (cellular component, GO:0005737)
- rpl15 (Large ribosomal subunit protein eL15): located in, ISS

positive regulation of androgen secretion (biological process, GO:2000836)
- Q14DX3 (Glycoprotein hormone subunit beta domain-containing protein): involved in, ISS
- Q14DX4 (Glycoprotein hormone subunit beta domain-containing protein): involved in, ISS

positive regulation of estradiol secretion (biological process, GO:2000866)
- Q14DX3: involved in, ISS
- Q14DX4: involved in, ISS

positive regulation of gene expression (biological process, GO:0010628)
- Q14DX3: involved in, ISS
- Q14DX4: involved in, ISS

follicle-stimulating hormone activity (molecular function, GO:0016913)
- Q14DX3: enables, ISS

follicle-stimulating hormone receptor binding (molecular function, GO:0031762)
- Q14DX3: enables, ISS
- Q14DX4: enables, ISS

lutropin-choriogonadotropic hormone receptor binding (molecular function, GO:0031775)
- Q14DX4: enables, ISS

protein heterodimerization activity (molecular function, GO:0046982)
- Q14DX5 (Glycoprotein hormones alpha chain): enables, ISS
- Q14DX4: enables, ISS
